tRNA methylation
Sus scrofa, Gene Ontology annotations

The posttranscriptional addition of methyl groups to specific residues in a tRNA molecule.

Identifier: GO:0030488
Parent terms: is a RNA methylation; is a tRNA modification
Child terms with annotated genes: tRNA nucleoside ribose methylation (2); tRNA N1-guanine methylation (3); tRNA N2-guanine methylation (2); tRNA C5-cytosine methylation (4); mitochondrial tRNA methylation (3); tRNA (guanine-N7)-methylation (2); tRNA C3-cytosine methylation (2)
Aspect: biological process
Evidence codes: IBA biological aspect of ancestor; IEA electronic annotation

Genes annotated directly (3):
- ALKBH8 (alkB homolog 8, tRNA methyltransferase): involved in, IBA; IEA
- THUMPD3 (THUMP domain containing 3): involved in, IBA; IEA
- TRMT44 (tRNA methyltransferase 44 homolog): involved in, IBA; IEA

Genes annotated directly: involved in, IBA (5):
- TRMT9B (tRNA methyltransferase 9B (putative))
- TYW3 (tRNA-yW synthesizing protein 3 homolog)
- METTL1 (methyltransferase 1, tRNA methylguanosine)
- P4HTM (prolyl 4-hydroxylase, transmembrane)
- GTPBP3 (GTP binding protein 3, mitochondrial)

Genes annotated directly: involved in, IEA; IBA (4):
TARBP1 TRMT13 TRMT61A TRMT61B

Genes annotated directly: involved in, IEA (9):
TRMT112, TRMT10A, NSUN6, NSUN2, BCDIN3D, METTL6, TRMT6, TRMT5, FTSJ1

Further genes annotated to more specific terms (9):
A0A5G2QJQ4, DALRD3, HSD17B10, NSUN3, TRMT1, TRMT10B, TRMT10C, TRMT1L, WDR4
